Gene set: HIF3A
Species: Homo sapiens
Database: Harmonizome dataset Pathway Commons Protein-Protein Interactions
Description: hypoxia inducible factor 3, alpha subunit. The protein encoded by this gene is the alpha-3 subunit of one of several alpha/beta-subunit heterodimeric transcription factors that regulate many adaptive responses to low oxygen tension (hypoxia). The alpha-3 subunit lacks the transactivation domain found in factors containing either the alpha-1 or alpha-2 subunits. It is thought that factors containing the alpha-3 subunit are negative regulators of hypoxia-inducible gene expression. Multiple alternatively spliced transcript variants have been found for this gene. [provided by RefSeq, Mar 2011] (NCBI Entrez Gene Database, 64344)
Link: http://www.ncbi.nlm.nih.gov/gene/64344
Set type: interacting protein
Association: protein-protein associations from low-throughput or high-throughput protein-protein interaction data
Measurement: association by data aggregation

Genes (6):
- EGLN1 (egl-9 family hypoxia inducible factor 1)
- EGLN2 (egl-9 family hypoxia inducible factor 2)
- EGLN3 (egl-9 family hypoxia inducible factor 3)
- HIF1A (hypoxia inducible factor 1 subunit alpha)
- HSP90AA1 (heat shock protein 90 alpha family class A member 1)
- VHL (von Hippel-Lindau tumor suppressor)
